Allochromatium vinosum DSM 180: curated Gene Ontology annotations
Source: UniProt-GOA
Evidence codes: EXP inferred from experiment; IDA direct assay; IMP mutant phenotype; ISS sequence or structural similarity

poly-hydroxybutyrate biosynthetic process (biological process, GO:0042619)
- phaE (Poly(3-hydroxyalkanoate) polymerase subunit PhaE): involved in, IDA PMID:7957260
- phaC (Poly(3-hydroxyalkanoate) polymerase subunit PhaC): involved in, IDA PMID:7957260

sulfur oxidation (biological process, GO:0019417)
- dsrE (Putative sulfurtransferase DsrE): involved in, IMP PMID:18952098

periplasmic space (cellular component, GO:0042597)
- tsdA (Thiosulfate dehydrogenase): located in, IDA PMID:22779704

plasma membrane-derived chromatophore membrane (cellular component, GO:0042717)
- pufC (Photosynthetic reaction center cytochrome c subunit): located in, ISS

polyhydroxyalkanoate granule (cellular component, GO:0070088)
- phaE: located in, IDA PMID:7957260
- phaC: located in, IDA PMID:7957260

biotin carboxylase activity (molecular function, GO:0004075)
- accC (Biotin carboxylase): enables, ISS

electron transfer activity (molecular function, GO:0009055)
- tsdA: enables, IMP PMID:16995898

homoserine O-succinyltransferase activity (molecular function, GO:0008899)
- metAS (Homoserine O-succinyltransferase): enables, EXP PMID:28581482

ribulose-bisphosphate carboxylase activity (molecular function, GO:0016984)
- cbbL1 (Ribulose bisphosphate carboxylase large chain 1): enables, EXP PMID:3579306
- cbbL2 (Ribulose bisphosphate carboxylase large chain 2): enables, EXP PMID:2211708

thiosulfate dehydrogenase activity (molecular function, GO:0050338)
- tsdA: enables, IDA PMID:22779704
